# orofacial cleft 8

Organism: Danio rerio
Source: Alliance of Genome Resources disease annotations
Evidence codes: IEA electronic annotation

An orofacial cleft that has material basis in heterozygous mutation in the TP63 gene on chromosome 3q28.

Associated genes (1):
- tp63 (tumor protein p63): implicated via orthology, IEA based on TP63 (Hsa)

Identifier: DOID:0080401
Parent terms: is a orofacial cleft
